# Dilated Renal Tubule MP:0002705

Organism: Mus musculus
Source: Enrichr library MGI Mammalian Phenotype Level 4 2024
Set type: genes associated with a phenotype
Resource: http://www.informatics.jax.org/

Genes (83):
Glis2, Cyp24a1, Col4a4, a, Dchs1, Mitf, Gpc3, Ltbp1, Nfat5, Wwtr1, Xdh, Lama5, Pja2, Agt, Col4a5, Lrrk2, Bcl2l11, Tgfb2, Slc7a9, Pkd1, Nphs2, Maf, Pkd2, Pcsk2, Sall1,
Ttc8, Tns2, Slc2a9, Mtss1, Trpv5, Sdccag8, Pdss2, Actn4, Spp1, Alms1, Glis3, Bdkrb2, Slc4a4, Fah, Prickle1, Wt1, Nphp3, Arhgdia, Uox, Slc7a7, Grn, Fam20a, Wnt9b, Nfia, Bcl2,
Limk2, REN, Pkhd1, Nos3, Hells, Invs, Ptgs2, Lzts2, Lin7c, Gne, Bag6, Myo9a, Tfap2b, Hspa5, Mocos, Crb3, Dcn, Ret, Aqp2, Ercc1, Slc3a1, Lgr4, Arl3, Aprt, Tfcp2l1,
Rrm2b, Nphs1, Xylt2, Crim1, Tlr4, Sdc4, Fan1, G6pc1
